t cell lineage commitment
Homo sapiens, Harmonizome dataset GO Biological Process Annotations

The process in which a lymphoid progenitor cell becomes committed to becoming any type of T cell. (Gene Ontology, GO_0002360)

Link: http://amigo.geneontology.org/amigo/term/GO:0002360
Set type: biological process
Association: gene-biological process associations from curated gene annotations
Measurement: association by literature curation

Genes (13):
BATF, IL7, IL6, PRKDC, RAG2, FOXP3, IRF4, ZFPM1, IL4, TP53, STAT6, SHH, BCL2
